Phenotype: Abnormal meiosis
Species: Homo sapiens
Database: Human Phenotype Ontology gene annotations
Description: Any anomaly of meiosis, a type of cell division that reduces the number of chromosomes in the parent cell by half and produces four gamete cells.
Identifier: HP:0031515
Parent terms: is a Abnormal gametogenesis
Child terms with annotated genes: Abnormal female meiosis (17)

Genes with this phenotype in their diseases (15):
- KPNA7 (karyopherin subunit alpha 7): Female infertility due to oocyte meiotic arrest (ORPHA:488191, obligate)
- CDC20 (cell division cycle 20): Female infertility due to oocyte meiotic arrest (ORPHA:488191, obligate)
- NLRP2 (NLR family pyrin domain containing 2): Female infertility due to oocyte meiotic arrest (ORPHA:488191, obligate)
- WEE2 (WEE2 oocyte meiosis inhibiting kinase): Female infertility due to oocyte meiotic arrest (ORPHA:488191, obligate)
- NLRP5 (NLR family pyrin domain containing 5): Female infertility due to oocyte meiotic arrest (ORPHA:488191, obligate)
- PATL2 (PAT1 homolog 2): Female infertility due to oocyte meiotic arrest (ORPHA:488191, obligate)
- TLE6 (TLE family member 6, subcortical maternal complex member): Female infertility due to oocyte meiotic arrest (ORPHA:488191, obligate)
- MOS (MOS proto-oncogene, serine/threonine kinase): Female infertility due to oocyte meiotic arrest (ORPHA:488191, obligate)
- TUBB8 (tubulin beta 8 class VIII): Female infertility due to oocyte meiotic arrest (ORPHA:488191, obligate)
- FBXO43 (F-box protein 43): Female infertility due to oocyte meiotic arrest (ORPHA:488191, obligate)
- NLRP7 (NLR family pyrin domain containing 7): Female infertility due to oocyte meiotic arrest (ORPHA:488191, obligate)
- PADI6 (peptidyl arginine deiminase 6): Female infertility due to oocyte meiotic arrest (ORPHA:488191, obligate)
- ZFP36L2 (ZFP36 like 2 zinc finger CCCH-type): Female infertility due to oocyte meiotic arrest (ORPHA:488191, obligate)
- PANX1 (pannexin 1): Female infertility due to oocyte meiotic arrest (ORPHA:488191, obligate)
- CHEK1 (checkpoint kinase 1): Female infertility due to oocyte meiotic arrest (ORPHA:488191, obligate)

Further genes annotated to more specific terms (2):
- PABPC1L (poly(A) binding protein cytoplasmic 1 like)
- TRIP13 (thyroid hormone receptor interactor 13)
